# cardioblast differentiation (GO:0010002)

Organism: Homo sapiens
Source: miEAA, GO Annotations indirect mature

microRNAs (35):
- hsa-miR-137-3p
- hsa-miR-141-3p
- hsa-miR-142-5p
- hsa-miR-145-5p
- hsa-miR-148a-3p
- hsa-miR-153-5p
- hsa-miR-193a-3p
- hsa-miR-199a-5p
- hsa-miR-200a-3p
- hsa-miR-21-5p
- hsa-miR-23a-5p
- hsa-miR-23b-5p
- hsa-miR-29b-3p
- hsa-miR-335-5p
- hsa-miR-3661
- hsa-miR-3679-3p
- hsa-miR-3690
- hsa-miR-375-3p
- hsa-miR-378a-3p
- hsa-miR-378b
- hsa-miR-378c
- hsa-miR-378d
- hsa-miR-378e
- hsa-miR-378f
- hsa-miR-378h
- hsa-miR-378i
- hsa-miR-422a
- hsa-miR-4446-5p
- hsa-miR-5009-5p
- hsa-miR-510-3p
- hsa-miR-619-3p
- hsa-miR-631
- hsa-miR-6826-3p
- hsa-miR-6832-3p
- hsa-miR-8058
